cellular detoxification of cadmium ion
Arabidopsis thaliana, Gene Ontology annotations

Any process that reduces or removes the toxicity of cadmium cations in a cell. These include transport of cadmium cations away from sensitive areas and to compartments or complexes whose purpose is sequestration.

Identifier: GO:0098849
Parent terms: is a detoxification of cadmium ion; is a cellular detoxification of metal ion; part of cellular response to cadmium ion
Aspect: biological process
Evidence codes: IBA biological aspect of ancestor; IMP mutant phenotype

Genes annotated directly (5):
- AT1G02260 (Divalent ion symporter): involved in, IMP PMID:38640682
- CAD1: involved in, IBA
- MYB49 (myb domain protein 49): acts upstream of or within, IMP PMID:30782964
- MYB72 (myb domain protein 72): involved in, IMP PMID:18088336
- PCS2 (phytochelatin synthase 2): involved in, IBA
